Organism: Homo sapiens
Source: miEAA, NPInter mature

microRNAs (55):
- hsa-miR-1264
- hsa-miR-136-3p
- hsa-miR-142-3p
- hsa-miR-15b-3p
- hsa-miR-17-3p
- hsa-miR-1825
- hsa-miR-192-3p
- hsa-miR-199a-3p
- hsa-miR-200c-3p
- hsa-miR-215-5p
- hsa-miR-221-3p
- hsa-miR-222-3p
- hsa-miR-223-3p
- hsa-miR-302c-3p
- hsa-miR-30a-3p
- hsa-miR-30d-3p
- hsa-miR-30e-3p
- hsa-miR-3126-3p
- hsa-miR-3129-5p
- hsa-miR-3182
- hsa-miR-320a-3p
- hsa-miR-320b
- hsa-miR-320c
- hsa-miR-320d
- hsa-miR-329-3p
- hsa-miR-340-5p
- hsa-miR-362-3p
- hsa-miR-372-3p
- hsa-miR-374b-3p
- hsa-miR-377-3p
- hsa-miR-409-5p
- hsa-miR-410-3p
- hsa-miR-448
- hsa-miR-455-3p
- hsa-miR-466
- hsa-miR-485-3p
- hsa-miR-493-3p
- hsa-miR-495-3p
- hsa-miR-509-3-5p
- hsa-miR-509-3p
- hsa-miR-512-3p
- hsa-miR-513c-5p
- hsa-miR-514b-3p
- hsa-miR-518c-3p
- hsa-miR-518f-3p
- hsa-miR-543
- hsa-miR-550a-3p
- hsa-miR-5590-3p
- hsa-miR-5688
- hsa-miR-570-3p
- hsa-miR-646
- hsa-miR-664a-3p
- hsa-miR-6835-3p
- hsa-miR-875-3p
- hsa-miR-93-3p

microRNA set: DNAJC24
